Organism: Homo sapiens
Source: MSigDB 2026.2.Hs, Human Phenotype Ontology

Members (7):
- RFXAP (regulatory factor X associated protein)
- RFXANK (regulatory factor X associated ankyrin containing protein)
- RFX5 (regulatory factor X5)
- MBL2 (mannose binding lectin 2)
- IL21R (interleukin 21 receptor)
- PIK3CD (phosphatidylinositol-4,5-bisphosphate 3-kinase catalytic subunit delta)
- CIITA (class II major histocompatibility complex transactivator)

Gene set: HP_UNUSUAL_CRYPTOSPORIDIUM_INFECTION
Unusual Cryptosporidium infection. Increased susceptibility to Cryptosporidium infections as manifested by recurrent or severe/invasive infection with Cryptosporidium, or by Cryptosporidium infection occurring in an unusual anatomical location. []
Exact source: HP:5210119
